Organism: Canis lupus familiaris
Source: Gene Ontology annotations
Aspect: biological process
Evidence codes: IBA biological aspect of ancestor; IEA electronic annotation

Genes annotated directly (1):
- GPR183 (G protein-coupled receptor 183): involved in, IBA; IEA

Genes annotated directly: involved in, IBA (8):
IFNA5, LOC100683045, LOC100683567, LOC100686162, LOC119876809, LOC611406, O97945, P81255

Further genes annotated to more specific terms (17):
- BATF (basic leucine zipper ATF-like transcription factor)
- C17orf99
- CD180 (CD180 molecule)
- CD19 (CD19 molecule)
- CD40LG (CD40 ligand)
- DOCK10 (dedicator of cytokinesis 10)
- DOCK11 (dedicator of cytokinesis 11)
- EXOSC6 (exosome component 6)
- GAPT (GRB2 binding adaptor protein, transmembrane)
- IL21 (interleukin 21)
- LFNG (LFNG O-fucosylpeptide 3-beta-N-acetylglucosaminyltransferase)
- NFKBIZ (NFKB inhibitor zeta)
- NOTCH2 (notch receptor 2)
- PTK2B (protein tyrosine kinase 2 beta)
- SANBR (SANT and BTB domain regulator of CSR)
- SPI1 (Spi-1 proto-oncogene)
- ST3GAL1 (ST3 beta-galactoside alpha-2,3-sialyltransferase 1)

GO term: B cell activation involved in immune response
The change in morphology and behavior of a mature or immature B cell during an immune response, resulting from exposure to a mitogen, cytokine, chemokine, cellular ligand, or an antigen for which it is specific.
Identifier: GO:0002312
Parent terms: is a lymphocyte activation involved in immune response; is a B cell activation
Child terms with annotated genes: mature B cell differentiation involved in immune response (11); B cell proliferation involved in immune response (3); isotype switching (5)
